Organism: Homo sapiens
Source: Harmonizome dataset DisGeNET Gene-Phenotype Associations
Set type: phenotype
Association: gene-phenotype associations curated from genetic association studies
Measurement: genetic association by data aggregation from genome-wide association and other genetic association studies

Genes (83):
CSF1R HGSNAT HCRT DCTN1 TRPV1 C9orf72 MAPT ATXN10 ADAMTS2 PRKN TBK1 TREM2 TMEM240 SMUG1 AR SOD1 GRN PSEN1 CHMP2B DRD3 DRD4 FUS JPH3 MAPK8IP3 MCIDAS
VCP SLC6A4 CFLAR TARDBP HEXA LIPA ACAT1 GIGYF2 TMEM106B LAMC2 MC4R EIF4G1 DRD1 VPS35 GBA1 HTRA2 SPAST CACNA1A TLE5 ENPEP COQ2 PARK7 PRKAR1B USH1G MSN
SQSTM1 SNCA APOE CRP PINK1 EHMT1 TPSG1 DNAJC6 SMARCB1 ATP13A2 VPS13C PDGFB HLA-DQB1 ACHE CSF2 PODXL LRRK2 UCHL1 RAPGEF4 PRND DNAJC13 DNMT1 GM2A CHCHD10 NPS
IGFALS PRX SLC6A3 PRNP SGCA HMGCL BDNF COMT

Gene set: Apathy
Lack of emotion or emotional expression; a disorder of motivation that persists over time. (Human Phenotype Ontology, HP_0000741)
Link: https://www.disgenet.org/browser/0/1/0/C0085632
